# organelle outer membrane

Organism: Homo sapiens
Source: Harmonizome dataset LOCATE Curated Protein Localization Annotations
Set type: cellular component
Association: protein-cellular component associations from low-throughput or high-throughput protein localization assays
Measurement: association by data aggregation

The outer, i.e. cytoplasm-facing in a cellular organelle, lipid bilayer of an organelle envelope. (Gene Ontology, GO_0031968)

Genes (24):
ABCB6, ACSL1, ACSL3, ACSL4, ACSL5, ACSL6, AKAP1, ATP1A1, BAD, BCL2, BCL2L1, CPT1B, CPT1C, CYB5R3, HK2, MAOB, MFN1, MGST1, MTX1, MTX2, TOMM22, TOMM34, TOMM70, TSPO

Link: http://locate.imb.uq.edu.au/searchpages/HumanGO:0031968.shtml
